# dopamine neurotransmitter receptor activity, coupled via Gi/Go

Organism: Xenopus tropicalis
Source: Gene Ontology annotations
Aspect: molecular function
Evidence codes: IBA biological aspect of ancestor

Combining with the neurotransmitter dopamine and activating adenylate cyclase via coupling to Gi/Go to initiate a change in cell activity.

Genes annotated directly (2):
- drd2 (dopamine receptor D2): enables, IBA
- drd4 (dopamine receptor D4): enables, IBA

Identifier: GO:0001591
Parent terms: is a dopamine neurotransmitter receptor activity
